TG(24:0/22:6(4Z,7Z,10Z,13Z,16Z,19Z)/22:5(4Z,7Z,10Z,13Z,16Z))
Homo sapiens, Harmonizome dataset HMDB Metabolites of Enzymes

Link: http://www.hmdb.ca/metabolites/HMDB47693
Set type: metabolite
Association: protein-metabolite associations by manual literature curation
Measurement: association by literature curation

Genes (34):
- LPL (lipoprotein lipase)
- CETP (cholesteryl ester transfer protein)
- DGAT1 (diacylglycerol O-acyltransferase 1)
- CES1 (carboxylesterase 1)
- APOA4 (apolipoprotein A4)
- CPT1A (carnitine palmitoyltransferase 1A)
- DGAT2 (diacylglycerol O-acyltransferase 2)
- CPT2 (carnitine palmitoyltransferase 2)
- MOGAT3 (monoacylglycerol O-acyltransferase 3)
- LIPF (lipase F, gastric type)
- CD36 (CD36 molecule (CD36 blood group))
- LIPA (lipase A, lysosomal acid type)
- P4HB (prolyl 4-hydroxylase subunit beta)
- CPT1B (carnitine palmitoyltransferase 1B)
- APOB (apolipoprotein B)
- PLB1 (phospholipase B1)
- CEL (carboxyl ester lipase)
- MTTP (microsomal triglyceride transfer protein)
- MOGAT1 (monoacylglycerol O-acyltransferase 1)
- MGLL (monoglyceride lipase)
- PNPLA3 (patatin like domain 3, 1-acylglycerol-3-phosphate O-acyltransferase)
- PNPLA4 (patatin like domain 4, phospholipase and triacylglycerol lipase)
- LIPG (lipase G, endothelial type)
- PNLIPRP1 (pancreatic lipase related protein 1)
- APOC3 (apolipoprotein C3)
- APOA1 (apolipoprotein A1)
- SLC27A1 (solute carrier family 27 member 1)
- MOGAT2 (monoacylglycerol O-acyltransferase 2)
- PNLIPRP2 (pancreatic lipase related protein 2 (gene/pseudogene))
- LIPC (lipase C, hepatic type)
- PNLIP (pancreatic lipase)
- APOA5 (apolipoprotein A5)
- LIPE (lipase E, hormone sensitive type)
- APOE (apolipoprotein E)
